# Familial lipase maturation factor 1 deficiency ORPHA:535453

Organism: Homo sapiens
Source: Enrichr library Orphanet Augmented 2021
Set type: genes associated with a disease
Resource: http://www.orphadata.org/

Genes (101):
- ABCA2 (ATP binding cassette subfamily A member 2)
- ABCB8 (ATP binding cassette subfamily B member 8)
- ACAP3 (ArfGAP with coiled-coil, ankyrin repeat and PH domains 3)
- ACBD4 (acyl-CoA binding domain containing 4)
- ALG12 (ALG12 alpha-1,6-mannosyltransferase)
- ARSA (arylsulfatase A)
- ATP13A1 (ATPase 13A1)
- B3GAT3 (beta-1,3-glucuronyltransferase 3)
- BRF1 (BRF1 general transcription factor IIIB subunit)
- BTBD2 (BTB domain containing 2)
- CCDC154 (coiled-coil domain containing 154)
- CFAP410 (cilia and flagella associated protein 410)
- CLCN7 (Cl-/H+ antiporter 7)
- CRTC1 (CREB regulated transcription coactivator 1)
- D2HGDH (D-2-hydroxyglutarate dehydrogenase)
- DGKQ (diacylglycerol kinase theta)
- DPP7 (dipeptidyl peptidase 7)
- DYRK1B (dual specificity tyrosine phosphorylation regulated kinase 1B)
- E4F1 (E4F transcription factor 1)
- ENGASE (endo-beta-N-acetylglucosaminidase)
- EXD3 (exonuclease 3'-5' domain containing 3)
- FAAP100 (FA core complex associated protein 100)
- FBXW4 (F-box and WD repeat domain containing 4)
- FHIP2B (FHF complex subunit HOOK interacting protein 2B)
- FLYWCH1 (FLYWCH-type zinc finger 1)
- FZR1 (fizzy and cell division cycle 20 related 1)
- GAA (alpha glucosidase)
- GAK (cyclin G associated kinase)
- GLI4 (GLI family zinc finger 4)
- GTPBP6 (GTP binding protein 6)
- IDUA (alpha-L-iduronidase)
- IGSF8 (immunoglobulin superfamily member 8)
- IL11RA (interleukin 11 receptor subunit alpha)
- KLHL22 (kelch like family member 22)
- LHPP (phospholysine phosphohistidine inorganic pyrophosphate phosphatase)
- LMF1 (lipase maturation factor 1)
- LMF2 (lipase maturation factor 2)
- LRSAM1 (leucine rich repeat and sterile alpha motif containing 1)
- LZTR1 (leucine zipper like post translational regulator 1)
- MAN1B1 (mannosidase alpha class 1B member 1)
- MAN2B2 (mannosidase alpha class 2B member 2)
- MAN2C1 (mannosidase alpha class 2C member 1)
- MAPK8IP3 (mitogen-activated protein kinase 8 interacting protein 3)
- MED16 (mediator complex subunit 16)
- MEGF6 (multiple EGF like domains 6)
- MGRN1 (mahogunin ring finger 1)
- MIB2 (MIB E3 ubiquitin protein ligase 2)
- MXD4 (MAX dimerization protein 4)
- MYL5 (myosin light chain 5)
- NAGLU (N-acetyl-alpha-glucosaminidase)
- NISCH (nischarin)
- NOXA1 (NADPH oxidase activator 1)
- NPEPL1 (aminopeptidase like 1)
- PACS2 (phosphofurin acidic cluster sorting protein 2)
- PCED1A (PC-esterase domain containing 1A)
- PFKL (phosphofructokinase, liver type)
- PGAP3 (post-GPI attachment to proteins phospholipase 3)
- PIGQ (phosphatidylinositol glycan anchor biosynthesis class Q)
- PKD1 (polycystin 1, transient receptor potential channel interacting)
- PLA2G6 (phospholipase A2 group VI)
- PNPLA7 (patatin like domain 7, lysophospholipase)
- POMT1 (protein O-mannosyltransferase 1)
- PPP6R2 (protein phosphatase 6 regulatory subunit 2)
- PTOV1 (PTOV1 extended AT-hook containing adaptor protein)
- RAB40C (RAB40C, member RAS oncogene family)
- RUSF1 (RUS family member 1)
- SBF1 (SET binding factor 1)
- SCNN1D (sodium channel epithelial 1 subunit delta)
- SELENOO (selenoprotein O)
- SGSM2 (small G protein signaling modulator 2)
- SGSM3 (small G protein signaling modulator 3)
- SH2B1 (SH2B adaptor protein 1)
- SIDT2 (SID1 transmembrane family member 2)
- SLC26A1 (solute carrier family 26 member 1)
- SLC38A10 (solute carrier family 38 member 10)
- SPPL2B (signal peptide peptidase like 2B)
- SPSB3 (splA/ryanodine receptor domain and SOCS box containing 3)
- SSBP4 (single stranded DNA binding protein 4)
- SUN2 (Sad1 and UNC84 domain containing 2)
- TAB1 (TGF-beta activated kinase 1 (MAP3K7) binding protein 1)
- TBC1D17 (TBC1 domain family member 17)
- TCF25 (TCF25 ribosome quality control complex subunit)
- TECPR1 (tectonin beta-propeller repeat containing 1)
- TLE5 (TLE family member 5, transcriptional modulator)
- TMEM175 (transmembrane protein 175)
- TMEM259 (transmembrane protein 259)
- TMEM94 (transmembrane protein 94)
- TNK2 (tyrosine kinase non receptor 2)
- TP53I13 (tumor protein p53 inducible protein 13)
- TSC2 (TSC complex subunit 2)
- TSNARE1 (t-SNARE domain containing 1)
- TUBGCP6 (tubulin gamma complex component 6)
- USP20 (ubiquitin specific peptidase 20)
- VPS51 (VPS51 subunit of GARP complex)
- VPS9D1 (VPS9 domain containing 1)
- WDR24 (WD repeat domain 24)
- WDR81 (WD repeat domain 81)
- YJU2B (YJU2 splicing factor homolog B)
- ZFTRAF1 (zinc finger TRAF-type and ring finger containing 1)
- ZNF446 (zinc finger protein 446)
- ZNF862 (zinc finger protein 862)
